# 46,XY partial gonadal dysgenesis

Organism: Homo sapiens
Source: Orphanet rare diseases and associated genes

A rare disorder/difference of sex development (DSD) characterized by atypical gonadal development that results in genital ambiguity of variable degree ranging from almost female phenotype to almost male phenotype in a patient carrying a 46,XY karyotype.

Associated genes (11):
- DHX37 (DEAH-box helicase 37): disease-causing germline mutation(s), PMID:31337883
- GATA4 (GATA binding protein 4): disease-causing germline mutation(s) (loss of function), PMID:21220346
- MAP3K1 (mitogen-activated protein kinase kinase kinase 1): disease-causing germline mutation(s), PMID:21129722
- NR0B1 (nuclear receptor subfamily 0 group B member 1): role in the phenotype, PMID:18384427
- NR5A1 (nuclear receptor subfamily 5 group A member 1): disease-causing germline mutation(s), PMID:25580123
- SOX9 (SRY-box transcription factor 9): disease-causing germline mutation(s), PMID:22051515
- SRY (sex determining region Y): disease-causing germline mutation(s), PMID:17493621
- VAMP7 (vesicle associated membrane protein 7): role in the phenotype, PMID:24880616
- WT1 (WT1 transcription factor): candidate gene tested, (not yet assessed) PMID:25613702
- WWOX (WW domain containing oxidoreductase): disease-causing germline mutation(s), PMID:22071891
- ZFPM2 (zinc finger protein, FOG family member 2): disease-causing germline mutation(s), PMID:24549039

Identifier: ORPHA:251510
Parent terms: is a 46,XY disorder of gonadal development; is a Gonadal dysgenesis of gynecological interest; is a Male infertility due to gonadal dysgenesis; is a Rare female infertility due to gonadal dysgenesis; is a Rare disorder potentially indicated for kidney transplant
